Organism: Rattus norvegicus
Source: Gene Ontology annotations
Aspect: molecular function
Evidence codes: IEA electronic annotation; ISO sequence orthology

Genes annotated directly (1):
- Dhdh (dihydrodiol dehydrogenase): enables, IEA; ISO

GO term: ribose 1-dehydrogenase (NADP+) activity
Catalysis of the reaction: H2O + NADP+ + ribofuranose = D-ribonate + 2 H+ + NADPH.
Identifier: GO:0050259
Parent terms: is a oxidoreductase activity, acting on the CH-OH group of donors, NAD or NADP as acceptor
